Organism: Homo sapiens
Source: Rat Genome Database disease ontology annotations
Evidence codes: IAGP association of genotype and phenotype

Genes annotated directly (1):
- LAT (linker for activation of T cells): IAGP from ClinVar; IAGP from OMIM; IAGP from ClinVar PMID:25741868; 1 more

Disease: immunodeficiency 52
A T cell deficiency characterized by onset of severe recurrent infections in infancy and a defect in T-cell receptor signaling resulting in variable immunological disorders that has material basis in homozygous or compound heterozygous mutation in LAT on chromosome 16p11.2.
Identifier: DOID:0111983
Synonyms: IMD52; severe combined immunodeficiency due to LAT deficiency
Parent terms: is a autosomal recessive disease; is a T cell deficiency
